Disease: bladder carcinoma
Species: Danio rerio
Database: Alliance of Genome Resources disease annotations
Description: A urinary bladder cancer that has material basis in abnormally proliferating cells derives from epithelial cells.
Identifier: DOID:4007
Synonyms: carcinoma of bladder; carcinoma of urinary bladder; urinary bladder carcinoma
Parent terms: is a urinary bladder cancer; is a carcinoma
Child terms with annotated genes: bladder squamous cell carcinoma (2); bladder urothelial carcinoma (5)
Evidence codes: IEA electronic annotation

Associated genes (1):
- pmf1 (polyamine modulated factor 1): implicated via orthology, IEA based on PMF1 (Hsa)

Further genes annotated to more specific terms (7):
- ca2 (carbonic anhydrase 2)
- cahz (carbonic anhydrase)
- fgfr3 (fibroblast growth factor receptor 3)
- kdm6a (lysine demethylase 6A)
- kdm6al (lysine (K)-specific demethylase 6A, like)
- ptena (phosphatase and tensin homolog A)
- ptenb (phosphatase and tensin homolog B)
